Organism: Homo sapiens
Source: ChEA3, Enrichr query co-occurrence library
Content: the 300 genes that most often appear with the factor in gene lists submitted for enrichment analysis

Co-occurring genes (298):
STAT1, IL7R, CCL5, CXCL10, IRF1, BHLHE40, EGR1, TNFAIP3, CXCR4, PTGS2, FOS, IRF8, RASGRP1, CCR7, CCL2, NCOA3, GBP2, ICAM1, THBS1, AURKB, IL1B, PTPN22, IFIT3, PRDM1, BIRC3,
EGR2, CD2, CD48, GPR183, CD69, PTPRC, ETS1, RGS1, SELL, CD83, SLAMF7, RGS18, ITGAL, CD74, IFIT2, CD44, DPP4, DDIT4, PTGER4, IFITM1, IL10RA, LGALS13, CXXC1, RGS2, ATF3,
FYN, ARL4C, DLEC1, IL6, IL2RB, SRGN, EPSTI1, PSMB9, JUN, RUNX3, CORO1A, IL2RA, SOCS3, IFI44, ITGB2, SERPINB8, PLEK, CXCL8, CCND2, SAMSN1, IRF7, DUSP5, CD38, ISG20, TINAGL1,
CYTIP, NFKB1, DDR2, NFKBIA, MAP3K8, ANXA1, PLPPR3, ADA, IFIT1, LAPTM5, RSAD2, CD274, PRKCB, CXCL2, TNFSF10, TGFBI, CST7, MX1, IFITM3, VCAN, FYB1, IL18R1, CTSS, CD8A, SLC2A3,
SEPSECS, HOOK2, SOCS1, INPP5D, ALOX5AP, LTB, NCF2, ARID5B, TRAF1, RAC2, HOOK1, DUSP6, LCK, IER3, CDKN1A, IL18RAP, TNC, MEF2C, PDE4B, CD55, GBP5, IKZF1, ITK, HCK, SEC14L2,
FCER1G, CPA4, S100A8, KLF4, ID2, PLAU, NIBAN1, GZMA, MAFB, XAF1, C3, FN1, SGK1, STAT3, ARHGDIB, DUSP2, LEF1, IFIH1, IL2RG, CD14, VCAM1, SAMD9L, DUSP12, NR4A2, PLAUR,
PRKCH, NKG7, LY9, CEBPB, CD86, S100A4, ABCA1, TOX4, TNF, MMP9, BCL3, DOCK10, GBP4, ISG15, PXDN, IL1R1, CD3D, CD247, CD96, PFKFB3, S100A9, RORA, BCL6, SATB1, CD28,
GADD45B, SMAD3, TNFRSF1B, FOXO1, CTSW, FCGR2B, OAS2, CXCL1, CCL4, CD53, BASP1, SLAMF1, HECA, DUSP4, GZMB, CD40, ITGAM, TGM2, SMIM29, ITGA4, NFKBIZ, FGL2, OASL, CD36, NFIL3,
TNFRSF9, KYNU, CASP1, FOSL2, MT2A, CD52, BTG2, IL1R2, TLR2, JUNB, SLC7A11, STAT5A, NABP1, STK17B, LGALS3, HCLS1, VIM, LCP2, RUNX1, S1PR1, GLIPR1, SMAD7, TXNIP, ITGB7, CD6,
BACH2, IRF4, KLF2, ADAM19, IKZF3, S100A10, MYC, SERPINE1, LRIG1, PRKCQ, CD3G, ETS2, NT5E, GPR171, HMOX1, PRF1, RFTN1, PSMB8, LSP1, LYN, SERPINB9, GIMAP4, NUPR1, RIPOR2, EOMES,
ITM2C, CYP1B1, SLC39A8, GCH1, SELPLG, MRTFA, GBP1, CYBB, LPXN, CCR1, RASSF2, TIMP1, FASN, SERPINE2, GPX3, GEM, DOCK2, KLF6, PRNP, ADM, ZAP70, CCN2, CA2, KLRD1, CD3E,
MYO1F, IGFBP3, TAGAP, GATA3, FOSB, JAK2, PLSCR1, BTG1, ST8SIA4, SP110, CYRIA, GPR65, FGR, DDX60, BCL2, KIF21B, ARHGAP15, TENT5C, TCF7L2, NAMPT, LITAF, IFI44L, FCMR

Transcription factor: STAT4 (signal transducer and activator of transcription 4)
